Glutamatergic neuron, Skin
Homo sapiens, CellMarker 2.0

Cell Ontology: CL:0000679
Papers: Single-Cell Sequencing of iPSC-Dopamine Neurons Reconstructs Disease Progression and Identifies HDAC4 as a Regulator of Parkinson Cell Phenotypes. Cell stem cell 2019 (PMID 30503143)
Tissue: Skin
Condition: normal

Marker genes (4):
- BCL11B (BCL11 transcription factor B): reported as CTIP2; experiment (PMID 30503143)
- GRIN1 (glutamate ionotropic receptor NMDA type subunit 1): reported as NMDAR1; experiment (PMID 30503143)
- OTX1 (orthodenticle homeobox 1): experiment (PMID 30503143)
- TBR1 (T-box brain transcription factor 1): experiment (PMID 30503143)
